microRNA set: CYTH1
Species: Homo sapiens
Database: miEAA, miRTarBase mature

microRNAs (6):
hsa-miR-335-5p, hsa-miR-34a-5p, hsa-miR-193b-3p, hsa-miR-26b-5p, hsa-miR-3940-3p, hsa-miR-1827
